GO term: volume-sensitive anion channel activity
Species: Macaca mulatta
Database: Gene Ontology annotations
Description: Enables the transmembrane transfer of a monoatomic anion by a volume-sensitive channel. A volume-sensitive channel is a channel that responds to changes in the volume of a cell.
Identifier: GO:0005225
Parent terms: is a monoatomic anion channel activity
Child terms with annotated genes: volume-sensitive chloride channel activity (4)
Aspect: molecular function
Evidence codes: IBA biological aspect of ancestor; IEA electronic annotation

Genes annotated directly (5):
- LRRC8A (leucine rich repeat containing 8 VRAC subunit A): enables, IBA; IEA
- LRRC8B (leucine rich repeat containing 8 VRAC subunit B): enables, IBA | contributes to, IEA
- LRRC8C (leucine rich repeat containing 8 VRAC subunit C): enables, IBA; IEA | contributes to, IEA
- LRRC8D (leucine rich repeat containing 8 VRAC subunit D): enables, IBA; IEA
- LRRC8E (leucine rich repeat containing 8 VRAC subunit E): enables, IBA; IEA

Further genes annotated to more specific terms (4):
CLCN3, TTYH2, TTYH1, TTYH3
